Organism: Homo sapiens
Source: miEAA, miRPathDB GO Biological process mature

microRNAs (2):
- hsa-miR-155-5p
- hsa-miR-30a-5p

microRNA set: cellular response to indole-3-methanol
